Organism: Homo sapiens
Source: Harmonizome dataset DisGeNET Gene-Disease Associations
Set type: disease
Association: gene-disease associations curated from genetic association studies
Measurement: genetic association by data aggregation from genome-wide association and other genetic association studies

Genes (17):
- ATP13A2 (ATPase cation transporting 13A2)
- C19orf12 (chromosome 19 open reading frame 12)
- FA2H (fatty acid 2-hydroxylase)
- FTL (ferritin light chain)
- NAGA (alpha-N-acetylgalactosaminidase)
- NALCN (sodium leak channel, non-selective)
- PANK1 (pantothenate kinase 1)
- PANK2 (pantothenate kinase 2)
- PLA2G1B (phospholipase A2 group IB)
- PLA2G4A (phospholipase A2 group IVA)
- PLA2G6 (phospholipase A2 group VI)
- PLB1 (phospholipase B1)
- SEMA6A (semaphorin 6A)
- SNCA (synuclein alpha)
- TECPR2 (tectonin beta-propeller repeat containing 2)
- TOMM20 (translocase of outer mitochondrial membrane 20)
- YWHAZ (tyrosine 3-monooxygenase/tryptophan 5-monooxygenase activation protein zeta)

Set: Infantile Neuroaxonal Dystrophy
Infantile neuroaxonal dystrophy/atypical neuroaxonal dystrophy (INAD/atypical NAD) is a type of neurodegeneration with brain iron accumulation (NBIA; see this term) characterized by psychomotor delay and regression, increasing neurological involvement with symmetrical pyramidal tract signs and spastic tetraplegia. INAD may be classic or atypical and patients present with symptoms anywhere along a continuum between the two. (Orphanet Rare Disease Ontology, Orphanet_35069)
Link: https://www.disgenet.org/browser/0/1/0/C0270724
